Structure: mediastinum
Species: Mus musculus
Database: Alliance of Genome Resources curated wild-type expression
Identifier: EMAPA:36001
Parent terms: part of thoracic segment of trunk
Aspect: anatomical structure

Genes expressed here (7):
- Adgre1 (adhesion G protein-coupled receptor E1): (TS21, immunohistochemistry) PMID:18430230
- Foxc1 (forkhead box C1): (TS18, RNA in situ) PMID:10474162
- Lyve1 (lymphatic vessel endothelial hyaluronan receptor 1): (TS17, immunohistochemistry) PMID:16502417; (TS21, immunohistochemistry) PMID:18430230; 4 more
- Pecam1 (platelet/endothelial cell adhesion molecule 1): (TS21, immunohistochemistry) PMID:16502417; (TS20, immunohistochemistry) PMID:16502417; 2 more
- Prox1 (prospero homeobox 1): (TS20, immunohistochemistry) PMID:16502417; (TS19, immunohistochemistry) PMID:16502417; 2 more
- Ptprc (protein tyrosine phosphatase receptor type C): (TS19, immunohistochemistry) PMID:16502417; (TS20, immunohistochemistry) PMID:16502417; 2 more
- Sema3f (sema domain, immunoglobulin domain (Ig), short basic domain, secreted, (semaphorin) 3F): (TS24, RNA in situ) PMID:9875739; (TS22, RNA in situ) PMID:9875739; 1 more
